# KYSE450

Organism: Homo sapiens
Source: Harmonizome dataset DepMap CRISPR Gene Dependency
Set type: cell line
Association: gene-cell line associations by sensitivity of cell line to gene knockdown
Measurement: relative cell proliferation

Esophageal Squamous Cell Carcinoma cell line (Cancer Dependency Map)

Genes (103):
- FAM50B (family with sequence similarity 50 member B)
- TRMT10A (tRNA methyltransferase 10A)
- SAPCD1 (suppressor APC domain containing 1)
- MORC2 (MORC family CW-type zinc finger 2)
- SLC35A1 (solute carrier family 35 member A1)
- ATM (ATM serine/threonine kinase)
- NF2 (NF2, moesin-ezrin-radixin like (MERLIN) tumor suppressor)
- FKBP9 (FKBP prolyl isomerase 9)
- TP63 (tumor protein p63)
- C2 (complement C2)
- NGF (nerve growth factor)
- CYSRT1 (cysteine rich tail 1)
- FHL2 (four and a half LIM domains 2)
- NOTCH2 (notch receptor 2)
- DPH5 (diphthamide biosynthesis 5)
- TMEFF2 (transmembrane protein with EGF like and two follistatin like domains 2)
- S100A9 (S100 calcium binding protein A9)
- TP53BP1 (tumor protein p53 binding protein 1)
- AJM1 (apical junction component 1 homolog)
- TENT4B (terminal nucleotidyltransferase 4B)
- RAB3IL1 (RAB3A interacting protein like 1)
- DNAJC21 (DnaJ heat shock protein family (Hsp40) member C21)
- SACK1D (scaffolding CK1 anchoring protein D)
- SLC25A46 (solute carrier family 25 member 46)
- CRLF3 (cytokine receptor like factor 3)
- KIRREL1 (kirre like nephrin family adhesion molecule 1)
- CSAD (cysteine sulfinic acid decarboxylase)
- CCDC88B (coiled-coil and HOOK domain protein 88B)
- CDK8 (cyclin dependent kinase 8)
- GBP2 (guanylate binding protein 2)
- NAF1 (nuclear assembly factor 1 ribonucleoprotein)
- ATP7A (ATPase copper transporting alpha)
- HSPA13 (heat shock protein family A (Hsp70) member 13)
- EPB41L5 (erythrocyte membrane protein band 4.1 like 5)
- PF4 (platelet factor 4)
- VPS26A (VPS26 retromer complex component A)
- TULP2 (TUB like protein 2)
- TASOR (transcription activation suppressor)
- TGM4 (transglutaminase 4)
- CFC1 (cryptic, EGF-CFC family member 1)
- GCHFR (GTP cyclohydrolase I feedback regulator)
- SOX2 (SRY-box transcription factor 2)
- CCDC51 (coiled-coil domain containing 51)
- SHLD1 (shieldin complex subunit 1)
- DHX29 (DExH-box helicase 29)
- GOLM2 (golgi membrane protein 2)
- DCAF4 (DDB1 and CUL4 associated factor 4)
- LEMD2 (LEM domain nuclear envelope protein 2)
- ACTR5 (actin related protein 5)
- OR10C1 (olfactory receptor family 10 subfamily C member 1)
- EEF1E1 (eukaryotic translation elongation factor 1 epsilon 1)
- OLA1 (Obg like ATPase 1)
- NME6 (NME/NM23 nucleoside diphosphate kinase 6)
- CDK5RAP2 (CDK5 regulatory subunit associated protein 2)
- CD3D (CD3 delta subunit of T-cell receptor complex)
- ATOX1 (antioxidant 1 copper chaperone)
- ZNF219 (zinc finger protein 219)
- DNTT (DNA nucleotidylexotransferase)
- NEMF (nuclear export mediator factor)
- NEUROG3 (neurogenin 3)
- EFS (embryonal Fyn-associated substrate)
- UFSP2 (UFM1 specific peptidase 2)
- ZCCHC7 (zinc finger CCHC-type containing 7)
- GATB (glutamyl-tRNA amidotransferase subunit B)
- DNAJC19 (DnaJ heat shock protein family (Hsp40) member C19)
- TBATA (thymus, brain and testes associated)
- PBX2 (PBX homeobox 2)
- PTP4A1 (protein tyrosine phosphatase 4A1)
- EIF3K (eukaryotic translation initiation factor 3 subunit K)
- PXN (paxillin)
- GSN (gelsolin)
- HNRNPF (heterogeneous nuclear ribonucleoprotein F)
- HROB (homologous recombination factor with OB-fold)
- PIANP (PILR alpha associated neural protein)
- NRDC (nardilysin convertase)
- EXOC4 (exocyst complex component 4)
- ZBTB8A (zinc finger and BTB domain containing 8A)
- ZDHHC23 (zDHHC palmitoyltransferase 23)
- FIS1 (fission, mitochondrial 1)
- FGL1 (fibrinogen like 1)
- EGFR (epidermal growth factor receptor)
- HDHD5 (haloacid dehalogenase like hydrolase domain containing 5)
- CSF1 (colony stimulating factor 1)
- GLMN (glomulin)
- JCAD (junctional cadherin 5 associated)
- OR4D1 (olfactory receptor family 4 subfamily D member 1)
- MRPL42 (mitochondrial ribosomal protein L42)
- BRD1 (bromodomain containing 1)
- TRMT61A (tRNA methyltransferase 61A)
- IGSF3 (immunoglobulin superfamily member 3)
- SLC25A25 (solute carrier family 25 member 25)
- C11orf68 (chromosome 11 open reading frame 68)
- CPA2 (carboxypeptidase A2)
- ABCB11 (ATP binding cassette subfamily B member 11)
- IWS1 (interacts with SUPT6H, CTD assembly factor 1)
- EGLN2 (egl-9 family hypoxia inducible factor 2)
- GLRA1 (glycine receptor alpha 1)
- FLNB (filamin B)
- MRPL2 (mitochondrial ribosomal protein L2)
- SLC39A10 (solute carrier family 39 member 10)
- TRMT6 (tRNA methyltransferase 6 non-catalytic subunit)
- AIF1 (allograft inflammatory factor 1)
- GABRA5 (gamma-aminobutyric acid type A receptor subunit alpha5)

Link: https://depmap.org/portal/cell_line/ACH-000865
